Set: YIPF3
Species: Homo sapiens
Database: Enrichr library BioPlex 2017
Set type: proteins that physically interact with the named protein or belong to its complex
Resource: http://bioplex.hms.harvard.edu/

Genes (87):
- SYVN1 (synoviolin 1)
- PRXL2A (peroxiredoxin like 2A)
- GPHRA (golgi pH regulator A)
- SLC6A8 (solute carrier family 6 member 8)
- SIDT2 (SID1 transmembrane family member 2)
- APOB (apolipoprotein B)
- SLC35B2 (solute carrier family 35 member B2)
- ATP13A3 (ATPase 13A3)
- ALG10 (ALG10 alpha-1,2-glucosyltransferase)
- CDS1 (CDP-diacylglycerol synthase 1)
- KTN1 (kinectin 1)
- SC5D (sterol-C5-desaturase)
- MT-ND5 (mitochondrially encoded NADH dehydrogenase 5)
- TMEM245 (transmembrane protein 245)
- SLC35F5 (solute carrier family 35 member F5)
- UNC93B1 (unc-93B1 regulator of TLR signaling)
- CAV3 (caveolin 3)
- ENDOD1 (endonuclease domain containing 1)
- PHB1 (prohibitin 1)
- SLC43A1 (solute carrier family 43 member 1)
- FAM8A1 (family with sequence similarity 8 member A1)
- TMEM43 (transmembrane protein 43)
- GPAA1 (glycosylphosphatidylinositol anchor attachment 1)
- PCNX3 (pecanex 3)
- ERGIC2 (ERGIC and golgi 2)
- YIPF4 (Yip1 domain family member 4)
- SYCE3 (synaptonemal complex central element protein 3)
- LMBR1 (limb development membrane protein 1)
- GOLGA5 (golgin A5)
- ATP9A (ATPase phospholipid transporting 9A)
- BRI3BP (BRI3 binding protein)
- GPM6A (glycoprotein M6A)
- SLC22A5 (solute carrier family 22 member 5)
- TP53I11 (tumor protein p53 inducible protein 11)
- NDUFA12 (NADH:ubiquinone oxidoreductase subunit A12)
- NDUFB8 (NADH:ubiquinone oxidoreductase subunit B8)
- PIGU (phosphatidylinositol glycan anchor biosynthesis class U)
- TACR1 (tachykinin receptor 1)
- WFS1 (wolframin ER transmembrane glycoprotein)
- TMEM120B (transmembrane protein 120B)
- TLCD4 (TLC domain containing 4)
- SYNGR1 (synaptogyrin 1)
- TMEM63B (transmembrane protein 63B)
- PIGW (phosphatidylinositol glycan anchor biosynthesis class W)
- SLC9A6 (solute carrier family 9 member A6)
- ALG8 (ALG8 alpha-1,3-glucosyltransferase)
- NDUFB6 (NADH:ubiquinone oxidoreductase subunit B6)
- C3AR1 (complement C3a receptor 1)
- P2RY12 (purinergic receptor P2Y12)
- FZD10 (frizzled class receptor 10)
- PIGN (phosphatidylinositol glycan anchor biosynthesis class N)
- PIEZO1 (piezo type mechanosensitive ion channel component 1 (Er blood group))
- PTRH2 (peptidyl-tRNA hydrolase 2)
- MCM3 (minichromosome maintenance complex component 3)
- SOAT1 (sterol O-acyltransferase 1)
- MGAT4B (alpha-1,3-mannosyl-glycoprotein 4-beta-N-acetylglucosaminyltransferase B)
- ERGIC3 (ERGIC and golgi 3)
- TMEM223 (transmembrane protein 223)
- SGPP1 (sphingosine-1-phosphate phosphatase 1)
- TMEM259 (transmembrane protein 259)
- SEC63 (SEC63 protein translocation regulator)
- NIPA2 (NIPA magnesium transporter 2)
- TMEM161B (transmembrane protein 161B)
- NDUFS4 (NADH:ubiquinone oxidoreductase subunit S4)
- RETREG2 (reticulophagy regulator family member 2)
- SLC43A2 (solute carrier family 43 member 2)
- TMEM120A (transmembrane protein 120A)
- NDUFB5 (NADH:ubiquinone oxidoreductase subunit B5)
- SLC19A2 (solute carrier family 19 member 2)
- NDUFV3 (NADH:ubiquinone oxidoreductase subunit V3)
- CAV1 (caveolin 1)
- SURF4 (surfeit 4)
- SLC7A2 (solute carrier family 7 member 2)
- SPPL3 (signal peptide peptidase like 3)
- MT-ND4 (mitochondrially encoded NADH dehydrogenase 4)
- ADGRE5 (adhesion G protein-coupled receptor E5)
- NDUFC2 (NADH:ubiquinone oxidoreductase subunit C2)
- VIPR1 (vasoactive intestinal peptide receptor 1)
- SLC5A5 (solute carrier family 5 member 5)
- ATP8B2 (ATPase phospholipid transporting 8B2)
- NDUFB3 (NADH:ubiquinone oxidoreductase subunit B3)
- SLC61A1 (solute carrier family 61 member 1)
- AGPAT3 (1-acylglycerol-3-phosphate O-acyltransferase 3)
- ADCY6 (adenylate cyclase 6)
- VIPR2 (vasoactive intestinal peptide receptor 2)
- REEP4 (receptor accessory protein 4)
- MFSD8 (major facilitator superfamily domain containing 8)
